Organism: Homo sapiens
Source: Harmonizome dataset DisGeNET Gene-Disease Associations
Set type: disease
Association: gene-disease associations curated from genetic association studies
Measurement: genetic association by data aggregation from genome-wide association and other genetic association studies

Genes (365):
ABCB1, ACTB, ADAMTS17, AFAP1L2, AGTR1, AKR1C3, AKT1, AKT3, ALCAM, ALDH1A1, ALDOA, ALOX15, ANAPC7, ANGPT2, ANKRD30A, ANXA2, AOC3, APC, AR, AREG, ARID1A, ASPH, ATL1, AURKC, AZGP1,
BCAR1, BCL2, BHLHE40, BLTP2, BMI1, BMP7, BRAF, BRCA1, BRCA2, BRD8, BTC, BUB1B, CA12, CA9, CALCA, CASP3, CASP6, CAV1, CAV2, CBFA2T3, CCN1, CCN2, CCND1, CCT2, CD109,
CD163, CD274, CD44, CD82, CD9, CDH1, CDH2, CDK4, CDKN1A, CDKN1B, CDKN2A, CDX2, CIB1, CISH, CITED4, CKAP4, CLDN1, CLDN18, CLDN6, CLDN7, COL4A1, COX8A, CREB1, CREBBP, CRLS1,
CSE1L, CSH2, CTAG1A, CTAG1B, CTCF, CTLA4, CTNNB1, CTNND1, CTSA, CXCL13, CXCL8, DKK3, DLC1, DNMT1, DSC3, DUSP6, E2F1, EBAG9, EEF1A1, EGF, EGFR, EIF4E, ELAVL2, ELN, ENDOG,
ERBB2, ERBB3, ERBB4, ERCC1, ERCC2, ERG, ESR1, ESR2, ETS1, ETV6, EZH2, EZR, FGF13, FGF2, FGF3, FHIT, FLT1, FN1, FOXA1, FOXD3, FOXF1, FOXN1, FOXO3, FSCN1, GATA3,
GDE1, GLI1, GNAS, GPER1, GPX4, GSTP1, H3C15, HIC1, HIF1A, HLA-C, HLA-G, HMGA1, HMMR, HNRNPU, HOXA11, HPGDS, HRAS, HSD17B7, HSP90AA1, IBSP, ID1, IDH1, IFNB1, IGFBP3, IGSF1,
IL10, IL17A, IL6, INSL3, INTS2, IQSEC1, IRF5, ITIH5, KDM5B, KISS1, KIT, KLF4, KLF6, KLK3, KLRC4-KLRK1, KLRK1, KRAS, KRT18, KRT8, LAG3, LARP6, LEP, LMNA, LONP1, LPXN,
LRP1B, LRRC41, LSR, MAD2L1, MAP3K5, MAP6, MAPK8, MBD2, MCPH1, MEPE, MFAP5, MFGE8, MGAT5, MGAT5B, MGLL, MIB1, MICA, MICB, MIEN1, MKI67, MKNK1, MMP11, MMP2, MMP3, MMP9,
MMRN1, MNAT1, MSH6, MSLN, MT2A, MUC1, MUC17, MUC3A, MUC3B, MUC4, MUC7, MUCL1, MYC, NAA25, NCOA3, NEK2, NEU1, NEURL1, NF2, NME1, NOD2, NODAL, NOL3, NOP2, NOS1,
NOS2, NOS3, NOTCH3, NOX5, NQO1, NR1H4, NR3C2, NRDC, NSUN5, NT5C3A, NTRK3, NUCLEOLIN, ONECUT1, OPN1LW, PADI2, PAEP, PAG1, PAQR7, PARK7, PBXIP1, PCBP4, PCNA, PCYT1B, PDCD4, PDIA3,
PDIA6, PDPN, PDX1, PECAM1, PELP1, PGR, PIK3CA, PIK3CB, PIK3CD, PIK3CG, PIWIL1, PIWIL2, PLEKHA7, PLG, PMEPA1, POTEF, POU1F1, PPP3CA, PRKAA1, PRKAA2, PRKAB1, PRKCZ, PRL, PRPF31, PTEN,
PTGS2, PTK2, PTPN11, PTTG1, PXN, QSOX1, RAB23, RAD54L, RASA1, RASSF1, RET, RPA2, RPE65, RPS6KA3, RUNX3, S100A4, S100A8, S100A9, SATB1, SCARA3, SCGB2A2, SCT, SDC1, SELE, SERPINB5,
SERPINE1, SFRP1, SIAH2, SIRT1, SLC12A9, SLC20A1, SLC2A1, SMAD4, SMARCE1, SMN1, SMN2, SMUG1, SMURF2, SNAI1, SNAI2, SNCB, SOCS1, SOD2, SOX10, SOX2, SOX9, SPARC, SPINK1, SPOP, SRC,
STAT5A, STC1, SULF1, SULT4A1, TAFAZZIN, TAT, TBC1D9, TCF21, TEX101, TFF3, TGFA, THBS1, THBS2, TIMP2, TIMP3, TJP2, TLE1, TMBIM6, TMPRSS2, TNC, TOPBP1, TP53, TP63, TPT1, TWIST1,
TXN, UBE2I, UBR5, UVRAG, VAMP8, VAV1, VEGFA, VGLL1, VIM, VTCN1, WNT5A, WWOX, XRCC1, YBX1, ZNF224

Gene set: Ductal Carcinoma
Link: https://www.disgenet.org/browser/0/1/0/C1176475
